GSTA3 (Homo sapiens): relations recorded in curated interaction databases

GSTA3 interacts with APP (BioGRID) [PMID 21832049]; BAG3 (BioGRID) [PMID 23824909]; GSTA1 (IntAct/BioGRID) [PMID 26186194, 28514442, 33961781]; GSTA2 (IntAct/BioGRID) [PMID 26186194, 28514442, 33961781]; MAPT (IntAct) [PMID 35063084].